Organism: Homo sapiens
Source: Enrichr library Elsevier Pathway Collection
Set type: genes taking part in a curated pathway
Resource: http://www.transgene.ru/disease-pathways/

Genes (59):
CARD8, CASP1, CCL17, CCL22, CCR7, CD14, CD4, CDC42, CHUK, CLEC7A, CSF2, ELP1, FYN, GRB2, IFI30, IKBKB, IKBKG, IL18, IL1B, IL2, IL33, IL4, IQGAP1, IRAK1, IRAK4,
ITK, ITPR1, LCK, MAP2K1, MAP2K2, MAP3K7, MAPK1, MAPK3, MARCKS, MRC1, MYD88, NFKBIA, NLRP3, PLCG1, PLCG2, PRKCA, PTPRC, PYCARD, RAC1, RAF1, SOS1, SYK, TICAM1, TICAM2, TIRAP,
TLR1, TLR2, TLR4, TLR6, TNF, TRAF3, TRAF6, UBE2L3, VAV1

Gene set: Antigen-Presenting Cell Role in Asthma
